Gene group: Unclassified phosphorus-oxygen lyases (POLYA-U)
Species: Drosophila melanogaster
Database: FlyBase gene groups
Identifier: FBgg0002081
Parent terms: subgroup of Phosphorus-oxygen lyases (POLYA)

Members (2):
- Mocs1 (Molybdenum cofactor synthesis 1)
- RNaseX25 (Ribonuclease X25)
